Organism: Homo sapiens
Source: RegNetwork

Targets (36):
- BCL3 (BCL3 transcription coactivator)
- CDKN1B (cyclin dependent kinase inhibitor 1B)
- COPS2 (COP9 signalosome subunit 2)
- COPS3 (COP9 signalosome subunit 3)
- COPS4 (COP9 signalosome subunit 4)
- COPS6 (COP9 signalosome subunit 6)
- COPS7A (COP9 signalosome subunit 7A)
- COPS8 (COP9 signalosome subunit 8)
- CUL5 (cullin 5)
- ERN1 (endoplasmic reticulum to nucleus signaling 1)
- ESR1 (estrogen receptor 1)
- F2RL1 (F2R like trypsin receptor 1)
- GFER (growth factor, augmenter of liver regeneration)
- GFI1B (growth factor independent 1B transcriptional repressor)
- GPS1 (G protein pathway suppressor 1)
- HAND2 (heart and neural crest derivatives expressed 2)
- HIF1A (hypoxia inducible factor 1 subunit alpha)
- HNF4A (hepatocyte nuclear factor 4 alpha)
- HNF4G (hepatocyte nuclear factor 4 gamma)
- JUN (Jun proto-oncogene, AP-1 transcription factor subunit)
- JUND (JunD proto-oncogene, AP-1 transcription factor subunit)
- MDM2 (MDM2 proto-oncogene)
- MIF (macrophage migration inhibitory factor)
- NCOA1 (nuclear receptor coactivator 1)
- NR4A2 (nuclear receptor subfamily 4 group A member 2)
- NR4A3 (nuclear receptor subfamily 4 group A member 3)
- PPARG (peroxisome proliferator activated receptor gamma)
- RNF139 (ring finger protein 139)
- RORA (RAR related orphan receptor A)
- S100A7 (S100 calcium binding protein A7)
- SMAD2 (SMAD family member 2)
- SMAD4 (SMAD family member 4)
- TP53 (tumor protein p53)
- TXN (thioredoxin)
- UCHL1 (ubiquitin C-terminal hydrolase L1)
- VEGFA (vascular endothelial growth factor A)

Regulator: COPS5 (COP9 signalosome subunit 5)
